# Heritable pulmonary arterial hypertension ORPHA:275777

Organism: Homo sapiens
Source: Enrichr library Orphanet Augmented 2021
Set type: genes associated with a disease
Resource: http://www.orphadata.org/

Genes (108):
- ABCA8 (ATP binding cassette subfamily A member 8)
- ABI3BP (ABI family member 3 binding protein)
- ACVRL1 (activin A receptor like type 1)
- ADAMTS1 (ADAM metallopeptidase with thrombospondin type 1 motif 1)
- ADAMTSL1 (ADAMTS like 1)
- ADGRL4 (adhesion G protein-coupled receptor L4)
- ANGPTL2 (angiopoietin like 2)
- ANTXR1 (ANTXR cell adhesion molecule 1)
- APBB2 (amyloid beta precursor protein binding family B member 2)
- BACE1 (beta-secretase 1)
- BGN (biglycan)
- BMPER (BMP binding endothelial regulator)
- BMPR2 (bone morphogenetic protein receptor type 2)
- C1QTNF5 (C1q and TNF related 5)
- CACNA2D1 (calcium voltage-gated channel auxiliary subunit alpha2delta 1)
- CALD1 (caldesmon 1)
- CAV1 (caveolin 1)
- CAVIN1 (caveolae associated protein 1)
- CCDC80 (coiled-coil domain containing 80)
- CCN2 (cellular communication network factor 2)
- CDH11 (cadherin 11)
- CHST3 (carbohydrate sulfotransferase 3)
- COL12A1 (collagen type XII alpha 1 chain)
- COL16A1 (collagen type XVI alpha 1 chain)
- COL1A2 (collagen type I alpha 2 chain)
- COL3A1 (collagen type III alpha 1 chain)
- COL4A1 (collagen type IV alpha 1 chain)
- COL4A2 (collagen type IV alpha 2 chain)
- COL5A1 (collagen type V alpha 1 chain)
- COL5A2 (collagen type V alpha 2 chain)
- COL8A1 (collagen type VIII alpha 1 chain)
- CRIM1 (cysteine rich transmembrane BMP regulator 1)
- DCN (decorin)
- DDR2 (discoidin domain receptor tyrosine kinase 2)
- DKK3 (dickkopf Wnt signaling pathway inhibitor 3)
- DLC1 (DLC1 Rho GTPase activating protein)
- DST (dystonin)
- EDNRA (endothelin receptor type A)
- EFEMP1 (EGF-like fibulin extracellular matrix protein 1)
- EHD2 (EH domain containing 2)
- EIF2AK4 (eukaryotic translation initiation factor 2 alpha kinase 4)
- ENG (endoglin)
- FAM114A1 (family with sequence similarity 114 member A1)
- FAP (fibroblast activation protein alpha)
- FAT4 (FAT atypical cadherin 4)
- FBN1 (fibrillin 1)
- FBXL7 (F-box and leucine rich repeat protein 7)
- FERMT2 (FERM domain containing kindlin 2)
- FKBP9 (FKBP prolyl isomerase 9)
- FN1 (fibronectin 1)
- FSTL1 (follistatin like 1)
- FZD4 (frizzled class receptor 4)
- GALNT15 (polypeptide N-acetylgalactosaminyltransferase 15)
- HTRA1 (HtrA serine peptidase 1)
- ISLR (immunoglobulin superfamily containing leucine rich repeat)
- ITGBL1 (integrin subunit beta like 1)
- JCAD (junctional cadherin 5 associated)
- KANK2 (KN motif and ankyrin repeat domains 2)
- KCNK3 (potassium two pore domain channel subfamily K member 3)
- LAMA2 (laminin subunit alpha 2)
- LAMA4 (laminin subunit alpha 4)
- LAMB1 (laminin subunit beta 1)
- LHFPL6 (LHFPL tetraspan subfamily member 6)
- LMOD1 (leiomodin 1)
- LOX (lysyl oxidase)
- LTBP2 (latent transforming growth factor beta binding protein 2)
- LUM (lumican)
- MMP2 (matrix metallopeptidase 2)
- MYLK (myosin light chain kinase)
- NAV1 (neuron navigator 1)
- NNMT (nicotinamide N-methyltransferase)
- NRP1 (neuropilin 1)
- PALLD (palladin, cytoskeletal associated protein)
- PAPPA (pappalysin 1)
- PARVA (parvin alpha)
- PDGFRA (platelet derived growth factor receptor alpha)
- PHLDB1 (pleckstrin homology like domain family B member 1)
- PLPP3 (phospholipid phosphatase 3)
- PLSCR4 (phospholipid scramblase 4)
- POSTN (periostin)
- PPFIBP1 (PPFIB scaffold protein 1)
- PRRX1 (paired related homeobox 1)
- PTPN21 (protein tyrosine phosphatase non-receptor type 21)
- PTPRG (protein tyrosine phosphatase receptor type G)
- RASAL2 (RAS protein activator like 2)
- RASSF8 (Ras association domain family member 8)
- RBMS2 (RNA binding motif single stranded interacting protein 2)
- RBMS3 (RNA binding motif single stranded interacting protein 3)
- RGS4 (regulator of G protein signaling 4)
- RHOJ (ras homolog family member J)
- ROBO4 (roundabout guidance receptor 4)
- SAMD4A (sterile alpha motif domain containing 4A)
- SASH1 (SAM and SH3 domain containing 1)
- SLIT2 (slit guidance ligand 2)
- SLIT3 (slit guidance ligand 3)
- SMAD9 (SMAD family member 9)
- SRPX (sushi repeat containing protein X-linked)
- SRPX2 (sushi repeat containing protein X-linked 2)
- STARD13 (StAR related lipid transfer domain containing 13)
- SULF1 (sulfatase 1)
- SVEP1 (sushi, von Willebrand factor type A, EGF and pentraxin domain containing 1)
- SYNC (syncoilin, intermediate filament protein)
- TBX4 (T-box transcription factor 4)
- TIMP3 (TIMP metallopeptidase inhibitor 3)
- TMEM47 (transmembrane protein 47)
- TNS2 (tensin 2)
- UACA (uveal autoantigen with coiled-coil domains and ankyrin repeats)
- WWTR1 (WW domain containing transcription regulator 1)
